spermine CTD 00006770
Homo sapiens, Enrichr library DSigDB

Set type: genes related to a drug: targets, kinase assay hits, perturbation signatures and literature links
Resource: http://tanlab.ucdenver.edu/DSigDB/DSigDBv1.0/

Genes (14):
- ADRB1 (adrenoceptor beta 1)
- ADRB2 (adrenoceptor beta 2)
- BCL2 (BCL2 apoptosis regulator)
- CASP2 (caspase 2)
- CASP3 (caspase 3)
- CASR (calcium sensing receptor)
- CYP1A2 (cytochrome P450 family 1 subfamily A member 2)
- CYP2C19 (cytochrome P450 family 2 subfamily C member 19)
- DIABLO (diablo IAP-binding mitochondrial protein)
- DRD1 (dopamine receptor D1)
- EHMT2 (euchromatic histone lysine methyltransferase 2)
- MAPK8 (mitogen-activated protein kinase 8)
- NOS2 (nitric oxide synthase 2)
- SMOX (spermine oxidase)
